# histone kinase activity

Organism: Canis lupus familiaris
Source: Gene Ontology annotations
Aspect: molecular function
Evidence codes: IBA biological aspect of ancestor; IEA electronic annotation

Catalysis of the transfer of a phosphate group to a histone.

Genes annotated directly (5):
- CDK1 (cyclin dependent kinase 1): enables, IBA; IEA
- HIPK4 (homeodomain interacting protein kinase 4): enables, IEA
- BAZ1B (bromodomain adjacent to zinc finger domain 1B): enables, IBA; IEA
- CDK2 (cyclin dependent kinase 2): contributes to, IEA
- HASPIN (histone H3 associated protein kinase): enables, IEA

Further genes annotated to more specific terms (13):
PRKACA, BUB1, DCAF1, PRKAA2, RPS6KA5, PRKAA1, ATM, ATR, PRKCB, JAK2, PRKDC, DYRK1A, CDK9

Identifier: GO:0035173
Parent terms: is a protein kinase activity; is a histone modifying activity
Child terms with annotated genes: histone H1 kinase activity (2); histone H2A kinase activity (3); histone H3 kinase activity (5); histone H2B kinase activity (2); histone H2AX kinase activity (4)
